Set: Senile Cardiac Amyloidosis
Species: Homo sapiens
Database: Harmonizome dataset DisGeNET Gene-Disease Associations
Link: https://www.disgenet.org/browser/0/1/0/C0268407
Set type: disease
Association: gene-disease associations curated from genetic association studies
Measurement: genetic association by data aggregation from genome-wide association and other genetic association studies

Genes (29):
- APOA1 (apolipoprotein A1)
- APOE (apolipoprotein E)
- ARLN (allregulin)
- C16orf82 (chromosome 16 open reading frame 82)
- CACNA1A (calcium voltage-gated channel subunit alpha1 A)
- CLU (clusterin)
- CRP (C-reactive protein)
- CTSE (cathepsin E)
- DCLRE1B (DNA cross-link repair 1B)
- DPYD (dihydropyrimidine dehydrogenase)
- FAP (fibroblast activation protein alpha)
- FBN1 (fibrillin 1)
- FXN (frataxin)
- GPC5 (glypican 5)
- GSN (gelsolin)
- HTT (huntingtin)
- IAPP (islet amyloid polypeptide)
- LSR (lipolysis stimulated lipoprotein receptor)
- MANEA (mannosidase endo-alpha)
- NEFL (neurofilament light chain)
- NPPB (natriuretic peptide B)
- PPP1R1A (protein phosphatase 1 regulatory inhibitor subunit 1A)
- RBP4 (retinol binding protein 4)
- SERPINA1 (serpin family A member 1)
- SNCA (synuclein alpha)
- SULT1E1 (sulfotransferase family 1E member 1)
- TNNT1 (troponin T1, slow skeletal type)
- TTR (transthyretin)
- VEGFA (vascular endothelial growth factor A)
